# HSF5 (heat shock transcription factor 5)

Organism: Homo sapiens
Source: ChEA3 tissue library, retina
Content: genes co-expressed with the factor in samples of this tissue

Co-expressed genes (300):
NDP, DNAH9, SLC9C2, PKD2L1, PKD1L1, USP17L22, LOC401913, DDX25, GLDN, PPIL6, SLC39A2, ZNF385C, RTP1, SIGLEC7, DSCR8, AF121897.4, TCP10L2, TRIM42, CFAP52, PTH2R, RP11-439M15.1, ZNF470, CNBD2, RP11-428I12.1, RP11-288C17.1,
GRM1, TRAJ51, PIGX, HYDIN, SYNE3, DRC9, KRTAP10-7, SLC7A14, SPATA31F2P, OR2H5P, SEC14L3, ASAH2B, ARHGEF9, AC105339.1, TRBV6-6, PIWIL1, OIT3, HYDIN2, MUPP, GLRA1, HPR, CCL15, ALAS2, AOAH, AQP8,
MYL3, AMMECR1LP1, SCAND2P, RP11-54C4.2, CTC-457E21.7, MEP1B, NAPG, RP3-399J4.1, TP53TG3, DEFB118, AC013403.13, CD86, KNG1, CRP, TADA2A, MORC1, TMIGD3, RP11-56P9.10, IGKV1OR1-1, C22orf42, RP11-353J17.3, SDAD1P3, PPP1R16B, RP11-404K5.2, CTD-2355J17.2,
CIMIP4, RP11-119J18.1, DNAI7, OR2H1, UQCRHP1, ZNF791, OR7E108P, LASP1NB, ZNF568, CACNA1D, LRRC31, RP11-182E14.1, ATP12A, RPL29P2, RP11-646E18.3, ELL2P4, CYP4F9P, OR7A15P, RP11-158D2.1, OR11H5P, FRG2DP, FCGR1CP, RP11-12D5.6, AL591704.7, RBPJP7,
KRT77, OR52K2, CST11, RP3-468B3.4, OR2V1, TRAPPC2, RP11-285M22.2, RP11-529I21.2, RP11-719L21.1, WASF5P, ACE3P, OR5B21, RP11-593F5.1, OR14I1, KRTAP16-1, IGLV3-16, TRAV12-1, GAD2, CTD-3187F8.15, IL25, KRTAP9-3, RP11-6B19.3, UBE2Q2P8, TAS2R62P, SAXO1,
AC005255.6, SALL1P1, CTD-2343P13.1, OR4X2, MUCL1, DSPP, MTND5P17, FAM166AP7, IGLV3-17, OR10C1, OR4A50P, RP11-564H18.1, OR5M6P, MAGEB16, PRAMEF8, OR4A17P, IGHV3-38, AC073465.2, ABC7-481722F1.1, OR5AK2, CTD-2060F24.1, SPATA31E3P, OR1M1, PABPC1P9, TSEN2P1,
OR5W1P, OR2AP1, AF238380.8, ERICH4, CDY19P, RBMY1F, SNTG2, RP4-799G3.2, AC005539.2, BTF3L4P4, PRAMEF15, MTCO3P20, IGHV3-76, KRT73, RP11-137P24.5, OR51L1, OR7A11P, OR10D5P, KIR2DL2, OR7E8P, RP11-93B21.1, PANX3, EEF1DP6, AK6P2, CDY12P,
CDY13P, CTB-10G5.1, USP17L23, PRAMEF10, PSMC1P6, KRTAP20-3, OR1S1, RP11-419M24.2, RP11-960H2.2, RFPL3, REG3A, LRRC74A, ENPP7P11, OR11I1P, MTCO2P6, SIGLEC20P, RP11-296L22.7, RP11-415D17.1, RP11-638L3.2, GRXCR2, GABRG3, RP11-93H10.1, RP11-468O2.1, CHIAP1, SCGB1D4,
GPR31, KRT2, DPPA3P2, RP11-740C1.2, CTD-3020H12.3, MTHFD2P4, RP11-428G5.4, LINC02914, KRTAP23-1, OR56A7P, SCGB1D1, TRAV12-2, AC004866.3, OR2J2, OR4K12P, CTA-369K23.1, RP4-753D5.3, PHKBP2, TOMM22P3, OR5AP2, AC019206.1, ATP5MC1P7, MTCYBP9, AC073135.4, GIMAP3P,
RP11-506B6.5, SULT6B1, FADS2B, IGHV3-79, OR6S1, AC006335.10, OR10R2, MAGEA1, RPL23P10, DNAH7, RP1-269O5.3, RP11-366M4.6, RP11-51L5.1, RP5-1059H15.1, PIGPP3, FABP6, APOC2, REG1CP, OR2N1P, ABCA13, OR6C74, RP11-388G3.1, CAPNS1P1, ARSG, COX6B1P7,
IGHVII-53-1, IGHVIII-67-4, PRAMEF29P, RP11-556I14.3, CFAP221, DEFB106A, KRT75, CTD-2008O4.1, RETNLB, OR11L1, IL36RN, OR7E97P, RP11-397D21.1, KCNA10, CLEC16A, PRM1, PAGE2, BOD1L2, RP11-96K14.1, OR56A4, RP11-632K21.3, TARS2P1, POTEG, SPATA31F1, VN2R9P,
C3P1, KRTAP13-2, FBXO39, RP11-796L2.1, SLC5A11, RP11-173M1.3, RP11-332P22.2, OR11M1P, OR2U1P, GAPDHP17, HCG19P, IGHV3-29, RP11-294C11.11, AC006548.26, RPTN, OR5M5P, HSFY1P1, PRAMEF31P, NIPA2P2, ADCYAP1R1, PRAMEF14, NPAP1P4, MTNR1B, OR5AP1P, RP11-587P21.1
